Organism: Saccharomyces cerevisiae S288C
Source: Alliance of Genome Resources disease annotations
Evidence codes: IEA electronic annotation

Associated genes (1):
- GPH1 (glycogen phosphorylase): implicated via orthology, IEA based on PYGM (Hsa), Pygm (Mmu)

Disease: glycogen storage disease V
A glycogen storage disease that is characterized by onset of exercise intolerance and muscle cramps in childhood or adolescence and that has material basis in homozygous or compound heterozygous mutation in the PYGM gene, which encodes muscle glycogen phosphorylase, on chromosome 11q13.
Identifier: DOID:2746
Synonyms: glycogenosis 5; glycogen storage disease 5; Glycogen Storage Disease Type 5; glycogen storage disease type V; GSD5; GSD V
Parent terms: is a autosomal recessive disease; is a glycogen storage disease
